GO term: male sex differentiation
Species: Gallus gallus
Database: Gene Ontology annotations
Description: The establishment of the sex of a male organism by physical differentiation.
Identifier: GO:0046661
Parent terms: is a sex differentiation; part of multicellular organism development
Child terms with annotated genes: Mullerian duct regression (1); male genitalia development (1); development of primary male sexual characteristics (33)
Aspect: biological process
Evidence codes: IEA electronic annotation

Genes annotated directly (2):
- MIR455 (microRNA 455): involved in, IEA
- SIX5 (SIX homeobox 5): involved in, IEA

Complexes and other annotated entities (2):
- Gga-Mir-455-v1_pre stem-loop: involved in, IEA
- Gga-Mir-455-v2_pre stem-loop: involved in, IEA

Further genes annotated to more specific terms (33):
- A0A8V1A4K2
- ADAM20 (ADAM metallopeptidase domain 20)
- ADAM20L (ADAM metallopeptidase domain 20-like)
- ADAM32 (ADAM metallopeptidase domain 32)
- ADAM32L1 (ADAM metallopeptidase domain 32-like 1)
- ADAM32L2 (ADAM metallopeptidase domain 32-like 2)
- ADGRG1 (adhesion G protein-coupled receptor G1)
- AMH (anti-Mullerian hormone)
- AR (androgen receptor)
- C18orf63 (chromosome 18 open reading frame 63)
- DMRT1 (doublesex and mab-3 related transcription factor 1)
- FGF9 (fibroblast growth factor 9)
- FSHR (follicle stimulating hormone receptor)
- GATA3 (GATA binding protein 3)
- GATA4 (GATA binding protein 4)
- GATA6 (GATA binding protein 6)
- INHBA (inhibin beta A subunit)
- KIT (KIT proto-oncogene, receptor tyrosine kinase)
- LHCGR (luteinizing hormone/choriogonadotropin receptor)
- LHFPL2 (LHFPL tetraspan subfamily member 2)
- LRP2 (LDL receptor related protein 2)
- LRRC6 (leucine rich repeat containing 6)
- MAMLD1 (mastermind like domain containing 1)
- NKX3-1 (NK3 homeobox 1)
- NR5A1 (nuclear receptor subfamily 5 group A member 1)
- RARA (retinoic acid receptor alpha)
- SOX9 (SRY-box 9)
- SRD5A2 (steroid 5 alpha-reductase 2)
- TBX3 (T-box transcription factor 3)
- TCF21 (transcription factor 21)
- TFAP2C (transcription factor AP-2 gamma)
- TGFB2 (transforming growth factor beta 2)
- WT1 (Wilms tumor 1)
